Metaphyseal Chondrodysplasia with Retinitis Pigmentosa
Homo sapiens, Rat Genome Database disease ontology annotations

Identifier: DOID:9006431
Synonyms: CWC27-RELATED CONDITION; CWC27-RELATED DISORDERS; METAPHYSEAL CHONDRODYSPLASIA-RETINITIS PIGMENTOSA SYNDROME; RETINITIS PIGMENTOSA WITH OR WITHOUT SKELETAL ANOMALIES; RPSKA
Parent terms: is a retinitis pigmentosa; is a Metaphyseal Chondrodysplasia
Evidence codes: EXP inferred from experiment; IAGP association of genotype and phenotype

Genes annotated directly (1):
- CWC27 (CWC27 spliceosome associated cyclophilin): EXP from CTD; IAGP from OMIM; IAGP from ClinVar PMID:25741868; 1 more
